Relations of Homo sapiens HEXA in MSigDB transcription factor motif sets, through Pathway Commons

HEXA has its expression controlled by ARNT; MAX; MYC; SREBF1.